# autosomal recessive congenital ichthyosis 11

Organism: Xenopus tropicalis
Source: Alliance of Genome Resources disease annotations
Evidence codes: IEA electronic annotation

An autosomal recessive congenital ichthyosis characterized by ichthyosis, hypotrichosis, photophobia, corneal opacity, pingueculum, blepharitis, marked acanthosis, otrhohyperkeratosis and hyperkeratosis that has material basis in homozygous mutation in the ST14 gene on chromosome 11q24.

Associated genes (1):
- st14 (suppression of tumorigenicity 14): implicated via orthology, IEA based on ST14 (Hsa)

Identifier: DOID:0060720
Synonyms: ARCI11; ARIH; autosomal recessive ichthyosis with hypotrichosis; hypotrichosis-congenital ichthyosis syndrome; ichthyosis and follicular atrophoderma with hypotrichosis and hypohidrosis; ichthyosis, follicular atrophoderma, hypotrichosis, and hypohidrosis
Parent terms: is a autosomal recessive congenital ichthyosis; is a hypotrichosis
